WNT2 (Homo sapiens): relations recorded in curated interaction databases

WNT2 interacts with AQP5 (IntAct/BioGRID) [PMID 21988832]; DCAF4 (BioGRID) [PMID 30945288]; FZD1 (HPRD) [PMID 10557084]; FZD9 (HPRD) [PMID 12138115, 19038973]; GPC1 (BioGRID) [PMID 33961781]; HCK (IntAct/BioGRID) [PMID 21988832]; HSPA5 (IntAct/BioGRID) [PMID 28514442, 33961781]; NME7 (BioGRID) [PMID 26186194]; NOTCH1 (BioGRID) [PMID 33961781]; NOTCH2 (BioGRID) [PMID 33961781]; PASK (BioGRID) [PMID 33961781]; PITX2 (BioGRID) [PMID 23250740]; PPP6R2 (BioGRID) [PMID 33961781]; PPP6R3 (BioGRID) [PMID 33961781]; RRAGC (IntAct/BioGRID) [PMID 21988832]; SFRP1 (IntAct/BioGRID/HPRD) [PMID 10347172]; SORL1 (BioGRID) [PMID 33961781]; UQCR11 (IntAct/BioGRID) [PMID 21988832]; WLS (BioGRID) [PMID 33961781]; WNT3A (HPRD) [PMID 10557084]; ZZEF1 (BioGRID) [PMID 33961781].